GO term: regulation of cell development
Species: Xenopus tropicalis
Database: Gene Ontology annotations
Description: Any process that modulates the rate, frequency or extent of the progression of the cell over time, from its formation to the mature structure. Cell development does not include the steps involved in committing a cell to a specific fate.
Identifier: GO:0060284
Parent terms: is a regulation of cell differentiation
Regulates: regulates cell development
Child terms with annotated genes: positive regulation of cell development (37); negative regulation of cell development (14); regulation of skeletal muscle fiber development (6); regulation of neurogenesis (52); regulation of chondrocyte development (2); regulation of endothelial cell development (1); regulation of hemopoiesis (27)
Aspect: biological process
Evidence codes: IEA electronic annotation

Genes annotated directly (1):
- dusp10 (dual specificity phosphatase 10, gene 1): acts upstream of or within, IEA

Further genes annotated to more specific terms (87):
add1, ambra1, bcl6, bhlhe40, bhlhe41, chodl, csf3, ctr9, daam2, dbn1, dbnl, dct, dlst, esr-5, fbn1, fbxo22, fbxw7, fmr1, foxd3, frx1l, fxr1, gpr137b, helt, hes1, hes2,
hes3, hes4, hes5, hes5.10, hes5.2, hes5.4, hes5.8, hes6, hes6.2, hes7.2, hey2, il34, inpp5d, kdm1a, klhl25, LOC100485014, LOC101734770, mafb, mkrn2, mturn, myf5, myf6, mymk, myod1, myog,
neurl1, neurl3, nf2, notch3, numb, numbl, p4htm, pithd1, plxnb1, plxnb2, plxnb3, plxnc1, plxnd1, pou5f3.2, ppp2r3c, prmt1, prtg, rbm15, rflna, rflnb, sema4d, serpinf1, sh3rf1, siglec15l, ss18l1,
tesc, tiam1, tmem178a, tmem64, tnfsf11, ulk1, ulk2, XB5720005, zfp36l2, zfpm1, zfyve27, znf335
